Organism: Mus musculus
Source: Enrichr library Azimuth 2023
Set type: marker genes of a cell type
Resource: https://azimuth.hubmapconsortium.org/

Genes (9):
- Garnl3 (GTPase activating RANGAP domain-like 3)
- Kit (Kit proto-oncogene receptor tyrosine kinase)
- Zfpm2 (zinc finger protein, multitype 2)
- Sostdc1 (sclerostin domain containing 1)
- Nts (neurotensin)
- Chgb (chromogranin B)
- Gm29114
- Kctd16 (potassium channel tetramerisation domain containing 16)
- Rmst (rhabdomyosarcoma 2 associated transcript (non-coding RNA))

Gene set: Mouse Motor Cortex-cluster-Kit+ Layer 6 Glutamatergic Neuron, Corticothalamic-Projecting 1
